Organism: Schizosaccharomyces pombe
Source: PomBase single-locus phenotype annotations

Genes whose perturbation gives this phenotype (3):
- mcm2 (MCM DNA helicase complex subunit Mcm2): mcm2delta (deletion, microscopy) PMID:7876346
- orc2 (origin recognition complex subunit Orc2): orc2delta (deletion, microscopy) PMID:8552194
- tna1 (nicotinic acid plasma membrane transporter): tna1delta (deletion, microscopy) PMID:23697806

Further genes annotated to more specific terms (1):
- spf30 (splicing factor Spf30)

Phenotype: inviable after spore germination, single cell division, with elongated germ tube
A phenotype in which a spore germinates to produce an elongated germ tube, and undergoes a single round of cell division.
Identifier: FYPO:0002409
Synonyms: inviable after spore germination, single cell division, elongated cell; inviable following spore germination, single cell division, with elongated, germ tube; inviable germinated spore, single cell division, with elongated germ tube; lethal after spore germination, single cell division, with elongated germ tube
Parent terms: is a inviable after spore germination with elongated germ tube; is a inviable after spore germination, single cell division, abnormal cell shape
Child terms with annotated genes: inviable after spore germination, single cell division, with elongated, curved germ tube (1)
